Transcription factor: THAP9 (THAP domain containing 9)
Species: Homo sapiens
Database: ChEA3 tissue library, lung
Content: genes co-expressed with the factor in samples of this tissue

Co-expressed genes (300):
ZSCAN20, PHF6, NDUFA7, AC005176.2, ODAPH, NSUN3, FAM86EP, FITM2, NSMCE1, PCF11, IHO1, RP11-198M15.1, ZNF705CP, RETREG2, RP11-231I13.2, SLC35D1, PMPCA, LTB4R2, RP11-502M1.1, CCZ1, HNRNPA3P5, AP006285.1, AP006285.2, EI24, RP11-691N7.6,
RP11-458D21.5, RPL23AP32, ELOVL5, TMEM51, DGKA, RP11-507M3.1, SLC6A21P, RP11-358L22.2, YTHDF1P1, QPCTL, AC009967.3, BCLAF3, RP11-119H12.1, TRAM1L1, RPUSD4, TM9SF1, CTD-3105H18.14, OR5D3, PGCKA1, ABCG5, IGLON5, RP11-218E15.1, TSEN2, NKAIN3, RP11-321E2.7,
SPDYE9, KRTAP19-11P, RP11-467J12.3, USP9YP35, RPL37P21, RP11-346K17.3, BRK1P2, RPS28P1, CRYGGP, OR10Q2P, NDUFB2P1, RP11-15H20.8, RP13-577H12.3, RP11-528A4.3, RP1-95L4.2, RP1-92C4.1, RP11-332E19.1, DYDC1, RPL30P9, RP11-46D6.4, AC132479.4, RP11-157G21.2, TGIF2LY, POLR3KP1, RP11-136I13.2,
RP11-707M1.7, KRTAP19-8, MTCO1P43, DPPA5P2, RP11-474N8.9, CIAO2AP1, RP5-1033K19.2, RP11-285A15.1, OR8S21P, FAM90A16, RP11-421N10.1, ZNF736P8Y, RP11-45P15.2, RBMY1A3P, RP11-58H15.3, AC083760.1, DPRXP7, RP5-1108M17.5, UBE2WP1, RP1-180M12.1, DPPA2P3, RP4-800G7.3, SFPQP1, TCEA1P1, RP11-485B17.10,
PCMTD1P1, CTC-436K13.4, CASP1P1, OR8H3, SPDYE11, CCNG2P1, OR4A44P, RP11-126D17.1, CEACAMP4, TOMM22P5, MTATP6P14, CCNJP1, CTC-451A6.5, OR5AC2, VN1R1, RP11-511B23.4, RP11-684B20.1, RP3-425C14.7, CDRT15P10, RP3-508D13.1, H1-8, RP11-294C11.10, RANP7, RFPL4AP7, OR5AN1,
AC009237.5, PRR32, HNRNPA3P13, HMGB1P30, OR2H4P, RP11-281O15.2, KRTAP10-11, MTND4P3, MTND2P7, TBC1D3P4, RP11-15D14.1, RP11-323C15.1, SSX9P, SLC25A51, IMMP1LP1, OR4C4P, RP11-986E7.2, NIPA2P5, TAAR4P, RP11-747I9.1, AC025263.3, DEFB121, RP3-378P9.2, PGAM1P1, AC062016.1,
TUBB8P5, CTD-2183H9.7, OR5D18, CDY3P, ENO1P3, OR4A21P, KRTAP4-3, TCEA2, RPS7P6, RPL30P3, RP11-74D3.2, RPS17P15, OR1F12P, CDC42P5, RP11-157L10.1, HMGN2P38, USP9YP14, RAF1P1, RP11-568K15.1, RP11-578F21.2, RP11-504E21.1, AC011515.2, WHRN, OR7E145P, OR6Y1,
FAM90A23, RP11-113D19.9, AC006026.1, RP11-145E5.5, RP11-144M17.1, RP4-700A9.1, AC008264.4, OR5J2, RP11-561N12.8, VCF1, ALDH16A1, RP11-347H15.1, MED15P5, RP13-619I2.2, CTD-2313N18.7, UTS2, RP11-119H12.4, COPS8P3, OR8B12, LYPLA2P3, HSFY2, NSUN6, FFAR1, TAT, IMMP1L,
AC093166.2, MYF6, KRTAP10-10, OR10A5, RP11-386B1.1, CORO6, RBMY2TP, SLC12A3, RP11-209D20.2, NACAP5, IFNA21, TRIM53CP, ZNF430, CTC-320C6.1, MED6, RP11-592H6.3, CA14, PRAMEF11, CTC-394G3.2, OR7C1, OR8F1P, PUS3, MAU2, RPS20P10, CTC-523E23.10,
CTC-512J14.7, CTD-2516K3.3, GOT1L1, IMP4, SERPINA13P, COQ10A, RHOG, CYB5R2, OR13C6P, ASTE1, RGPD4, USP9YP13, OR51F1, VDAC2P1, ZNF629, RPL7P28, RPL30P14, ZNF155, AL354828.2, UGT2B27P, RP11-698E18.1, VSX2, TMEM167AP1, UBE2D3P1, RP11-680E19.1,
CH17-124M20.1, CYP4F27P, ADIPOR1P1, AC012314.19, RNF175, OR7E33P, MCRIP2P1, RP11-41L14.1, AC016582.2, GNG4, AC007389.1, MTBP, OR7E106P, ZCCHC9, RP11-14K2.1, RP11-349G13.3, RP13-313G19.2, AGMAT, MGAT2P1, CIBAR1P2, TPTE2P1, RP11-46I1.2, AC016908.1, BEND3P2, PPP1R14D,
SPDYE10, MARK2P6, PRELID3BP6, RPL5P2, AC019129.1, SULT1A3, ZNF343, CHST4, RP11-433C9.3, RP11-203F10.1, JMJD6, RP11-383G6.4, USP17L13, BMS1P4, RP11-266K4.1, TSSK2, RP11-1072N2.2, PRAMEF2, KATNBL1P1, RGPD3, RP11-849H4.2, AC009302.2, NOL12, RAD9A, RPL23AP38
